Organism: Xenopus laevis
Source: Alliance of Genome Resources disease annotations
Evidence codes: IEA electronic annotation

Associated genes (9):
- ache.L (acetylcholinesterase (Cartwright blood group) L homeolog): implicated via orthology, IEA based on ACHE (Hsa)
- ache.S (acetylcholinesterase (Cartwright blood group) S homeolog): implicated via orthology, IEA based on ACHE (Hsa)
- chrm5.L (cholinergic receptor, muscarinic 5 L homeolog): implicated via orthology, IEA based on CHRM5 (Hsa)
- chrm5.S (cholinergic receptor, muscarinic 5 S homeolog): implicated via orthology, IEA based on CHRM5 (Hsa)
- comt.2.S (catechol-O-methyltransferase gene 2 S homeolog): implicated via orthology, IEA based on COMT (Hsa)
- comt.L (catechol-O-methyltransferase L homeolog): implicated via orthology, IEA based on COMT (Hsa)
- comt.S (catechol-O-methyltransferase S homeolog): implicated via orthology, IEA based on COMT (Hsa)
- hcrt.L (hypocretin (orexin) neuropeptide precursor L homeolog): marker via orthology, IEA based on HCRT (Hsa)
- hcrt.S (hypocretin (orexin) neuropeptide precursor S homeolog): marker via orthology, IEA based on HCRT (Hsa)

Disease: cannabis dependence
A drug dependence that involves the continued use of cannabis despite problems related to use of the substance.
Identifier: DOID:1849
Synonyms: marijuana dependence
Parent terms: is a hallucinogen dependence
